# ovary serous adenocarcinoma

Organism: Drosophila melanogaster
Source: Alliance of Genome Resources disease annotations
Evidence codes: IEA electronic annotation

An ovary adenocarcinoma that derives from the lining of a cavity that produces a serum-like fluid (a serous cavity).

Associated genes (2):
- Bsg (Basigin): marker via orthology, IEA based on BSG (Hsa)
- p53 (p53): implicated via orthology, IEA based on TP53 (Hsa)

Identifier: DOID:5744
Synonyms: malignant ovarian serous tumor; ovarian serous adenocarcinoma
Parent terms: is a serous cystadenocarcinoma; is a ovary adenocarcinoma
